Organism: Homo sapiens
Source: Harmonizome dataset HMDB Metabolites of Enzymes
Set type: metabolite
Association: protein-metabolite associations by manual literature curation
Measurement: association by literature curation

Genes (34):
- MOGAT3 (monoacylglycerol O-acyltransferase 3)
- PNPLA4 (patatin like domain 4, phospholipase and triacylglycerol lipase)
- APOE (apolipoprotein E)
- DGAT2 (diacylglycerol O-acyltransferase 2)
- PLB1 (phospholipase B1)
- CETP (cholesteryl ester transfer protein)
- PNLIP (pancreatic lipase)
- LIPA (lipase A, lysosomal acid type)
- P4HB (prolyl 4-hydroxylase subunit beta)
- LIPE (lipase E, hormone sensitive type)
- MTTP (microsomal triglyceride transfer protein)
- MOGAT1 (monoacylglycerol O-acyltransferase 1)
- MOGAT2 (monoacylglycerol O-acyltransferase 2)
- CPT1B (carnitine palmitoyltransferase 1B)
- LIPG (lipase G, endothelial type)
- PNLIPRP1 (pancreatic lipase related protein 1)
- APOB (apolipoprotein B)
- CD36 (CD36 molecule (CD36 blood group))
- CES1 (carboxylesterase 1)
- SLC27A1 (solute carrier family 27 member 1)
- APOA5 (apolipoprotein A5)
- CPT1A (carnitine palmitoyltransferase 1A)
- LIPF (lipase F, gastric type)
- LIPC (lipase C, hepatic type)
- APOA4 (apolipoprotein A4)
- CEL (carboxyl ester lipase)
- LPL (lipoprotein lipase)
- MGLL (monoglyceride lipase)
- CPT2 (carnitine palmitoyltransferase 2)
- PNPLA3 (patatin like domain 3, 1-acylglycerol-3-phosphate O-acyltransferase)
- APOA1 (apolipoprotein A1)
- DGAT1 (diacylglycerol O-acyltransferase 1)
- PNLIPRP2 (pancreatic lipase related protein 2 (gene/pseudogene))
- APOC3 (apolipoprotein C3)

Gene set: TG(18:1(11Z)/18:3(6Z,9Z,12Z)/20:3n6)
Link: http://www.hmdb.ca/metabolites/HMDB49417
